nitrogen utilization
Nakaseomyces glabratus CBS 138, Gene Ontology annotations

A series of processes that forms an integrated mechanism by which a cell or an organism detects the depletion of primary nitrogen source, usually ammonia, and then activates genes to scavenge the last traces of the primary nitrogen source and to transport and metabolize alternative nitrogen sources. The utilization process begins when the cell or organism detects nitrogen levels, includes the activation of genes whose products detect, transport or metabolize nitrogen-containing substances, and ends when nitrogen is incorporated into the cell or organism's metabolism.

Identifier: GO:0019740
Parent terms: is a response to nutrient levels; is a intracellular nitrogen homeostasis
Child terms with annotated genes: ammonia assimilation cycle (3)
Aspect: biological process
Evidence codes: IEA electronic annotation

Genes annotated directly (1):
- GAP1 (amino acid permease GAP1): acts upstream of or within, IEA

Further genes annotated to more specific terms (3):
GLN1, GLT1, CAGL0D00176g
